inclusion body myopathy with early-onset Paget disease of bone with or without frontotemporal dementia 2
Mus musculus, Alliance of Genome Resources disease annotations

An inclusion body myopathy with Paget disease of bone and frontotemporal dementia that has material basis in heterozygous mutation in HNRPA2B1 on 7p15.2.

Identifier: DOID:0111384
Synonyms: IBMPFD2; Inclusion Body Myopathy with Early-Onset Paget Disease with or without Frontotemporal Dementia 2; MSP2; multisystem proteinopathy 2
Parent terms: is a autosomal dominant disease; is a inclusion body myopathy with Paget disease of bone and frontotemporal dementia
Evidence codes: IEA electronic annotation

Associated genes (1):
- Hnrnpa2b1 (heterogeneous nuclear ribonucleoprotein A2/B1): implicated via orthology, IEA based on HNRNPA2B1 (Hsa)
